Organism: Homo sapiens
Source: Enrichr library GTEx Tissues V8 2023
Set type: genes expressed above or below average in a tissue or tissue sample
Resource: https://gtexportal.org/home/

Up-regulated or higher (100):
SH3BGRL, COMP, ATP10A, CRLF1, UBA2, TASP1, SHOX2, SORBS2, SPOPL, TNS1, AMIGO2, RERGL, RCAN2, KCTD10, C1QTNF7, SUSD5, LPP, ZBTB16, FRY, TBX18, MYO1D, ACTA2, ROR1, WTIP, MAP7D3,
SMURF1, CCDC3, P2RX1, MSRB3, ARHGEF17, SDK1, HDX, NKD1, IGFBP7, CPED1, MEF2D, C11orf96, CHSY3, PRKG1, SUN2, RNF180, DSTN, CLIC4, JAK2, PRDM16, MUSTN1, SPEG, SH3RF3, RBPMS, KLHL26,
PLS3, BCAM, TBXA2R, HEY2, TMTC1, CRTAC1, NBEAL1, JAG1, FBXL3, CSRP2, NTRK3, C1QTNF1, KCNA5, ARHGEF39, HTR1B, ZFHX3, FOXC2, ADARB1, ROCK1, ACAN, COL14A1, MCAM, TMEM181, RHOB, RASL12,
ACTN4, ITGA5, ADIRF, EFHD1, PRELP, KCNAB1, PDE4C, FOXC1, ID2, TRABD2B, FOXL1, TMEM47, CSPG4, LMOD1, ATL3, DACT3, NOTCH3, SMAD7, COL18A1, TSC22D1, HAUS7, FHL5, PLEKHG3, MBNL1, NTF3

Gene list: Artery - Tibial Female 60-69
